Organism: Homo sapiens
Source: miEAA, HMDD precursor

microRNAs (40):
hsa-mir-34b hsa-mir-625 hsa-mir-31 hsa-mir-106b hsa-let-7a-3 hsa-mir-20a hsa-let-7f-2 hsa-mir-30e hsa-mir-18a hsa-mir-21 hsa-mir-106a hsa-mir-17 hsa-mir-182 hsa-mir-30d hsa-mir-143 hsa-mir-103a-1 hsa-mir-7-2 hsa-mir-30c-1 hsa-mir-92a-2 hsa-mir-20b hsa-let-7f-1 hsa-mir-30c-2 hsa-mir-411 hsa-mir-379 hsa-let-7a-1
hsa-mir-7-1 hsa-mir-7-3 hsa-mir-126 hsa-mir-214 hsa-mir-193a hsa-mir-29a hsa-mir-103a-2 hsa-mir-205 hsa-mir-92a-1 hsa-mir-25 hsa-mir-497 hsa-mir-19b-2 hsa-mir-34c hsa-mir-19b-1 hsa-mir-132

microRNA set: Mesothelioma
